GO term: phosphoribosylaminoimidazolesuccinocarboxamide synthase activity
Species: Escherichia coli K-12
Database: Gene Ontology annotations
Description: Catalysis of the reaction: 5-amino-1-(5-phospho-D-ribosyl)imidazole-4-carboxylate + L-aspartate + ATP = (2S)-2-[5-amino-1-(5-phospho-beta-D-ribosyl)imidazole-4-carboxamido]succinate + ADP + 2 H+ + phosphate.
Identifier: GO:0004639
Parent terms: is a acid-amino acid ligase activity
Aspect: molecular function
Evidence codes: IBA biological aspect of ancestor; IDA direct assay; IEA electronic annotation

Genes annotated directly (1):
- purC (phosphoribosylaminoimidazole-succinocarboxamide synthase): enables, IDA PMID:1534690; IEA; IBA
